Tbx19 (T-box 19)
Mus musculus, TransmiR v3, ChIP-seq

Level 1: binding at a predicted promoter (40):
mmu-mir-101a mmu-mir-101c mmu-mir-106b mmu-mir-1193 mmu-mir-1927 mmu-mir-1933 mmu-mir-193b mmu-mir-1945 mmu-mir-1946b mmu-mir-25 mmu-mir-299b mmu-mir-29b-2 mmu-mir-29c mmu-mir-3057 mmu-mir-3086 mmu-mir-3097 mmu-mir-365-1 mmu-mir-494 mmu-mir-495 mmu-mir-496b mmu-mir-5104b mmu-mir-5106 mmu-mir-5119 mmu-mir-5123 mmu-mir-5135
mmu-mir-543 mmu-mir-6362 mmu-mir-6376 mmu-mir-6379 mmu-mir-666 mmu-mir-667 mmu-mir-679 mmu-mir-6903 mmu-mir-6999 mmu-mir-7019 mmu-mir-702 mmu-mir-7060 mmu-mir-7212 mmu-mir-8107 mmu-mir-93

Level 2: binding at a promoter supported by high-throughput data (32):
- mmu-mir-138-2
- mmu-mir-151
- mmu-mir-3061
- mmu-mir-3077
- mmu-mir-3084-2
- mmu-mir-340
- mmu-mir-344-1
- mmu-mir-344-2
- mmu-mir-344b
- mmu-mir-344c
- mmu-mir-344d-1
- mmu-mir-344d-2
- mmu-mir-344d-3
- mmu-mir-344e
- mmu-mir-344g
- mmu-mir-344h-1
- mmu-mir-344h-2
- mmu-mir-350
- mmu-mir-375
- mmu-mir-664
- mmu-mir-678
- mmu-mir-6911
- mmu-mir-693
- mmu-mir-6984
- mmu-mir-6990
- mmu-mir-6994
- mmu-mir-7030
- mmu-mir-7041
- mmu-mir-7052
- mmu-mir-7068
- mmu-mir-707
- mmu-mir-7237
